# gamma-aminobutyric acid:sodium:chloride symporter activity

Organism: Bos taurus
Source: Gene Ontology annotations
Aspect: molecular function
Evidence codes: IBA biological aspect of ancestor; IEA electronic annotation; ISS sequence or structural similarity

Enables the transfer of a solute or solutes from one side of a membrane to the other according to the reaction: gamma-aminobutyric acid(out) + Na+(out) + Cl-(out) = gamma-aminobutyric acid(in) + Na+(in) + Cl(in).

Genes annotated directly (6):
- SLC6A1 (solute carrier family 6 member 1): enables, IEA
- SLC6A11 (solute carrier family 6 member 11): enables, IEA; IBA
- SLC6A12 (solute carrier family 6 member 12): enables, IEA
- SLC6A13 (solute carrier family 6 member 13): enables, IEA; ISS; IBA
- SLC6A6 (solute carrier family 6 member 6): enables, IEA; ISS; IBA
- SLC6A8 (solute carrier family 6 member 8): enables, IBA

Identifier: GO:0005332
Synonyms: 4-aminobutanoate:sodium symporter activity; 4-aminobutyrate:sodium symporter activity; betaine/GABA:sodium symporter activity; GABA:sodium symporter activity; gamma-aminobutyric acid:sodium symporter activity
Parent terms: is a amino acid:sodium symporter activity; is a organic acid:sodium symporter activity; is a gamma-aminobutyric acid transmembrane transporter activity; is a secondary active monocarboxylate transmembrane transporter activity; is a sodium:chloride symporter activity
